Organism: Homo sapiens
Source: MSigDB 2026.2.Hs, GO biological process

Members (99):
- GSTP1 (glutathione S-transferase pi 1)
- DAB2IP (DAB2 interacting protein)
- CACTIN (cactin, spliceosome C complex subunit)
- TNIP1 (TNFAIP3 interacting protein 1)
- PRMT2 (protein arginine methyltransferase 2)
- RIPK1 (receptor interacting serine/threonine kinase 1)
- SLC39A8 (solute carrier family 39 member 8)
- PIAS4 (protein inhibitor of activated STAT 4)
- CCDC22 (CCC complex scaffolding subunit CCDC22)
- ARRB2 (arrestin beta 2)
- NLRP6 (NLR family pyrin domain containing 6)
- PARP10 (poly(ADP-ribose) polymerase family member 10)
- NLRC3 (NLR family CARD domain containing 3)
- STAT3 (signal transducer and activator of transcription 3)
- TLE1 (TLE family member 1, transcriptional corepressor)
- CASP8 (caspase 8)
- OTUD7B (OTU deubiquitinase 7B)
- CYLD (CYLD lysine 63 deubiquitinase)
- MIR365A (microRNA 365a)
- IRAK2 (interleukin 1 receptor associated kinase 2)
- SPI1 (Spi-1 proto-oncogene)
- NFKBIE (NFKB inhibitor epsilon)
- TIFAB (TIFA inhibitor)
- MIR30C2 (microRNA 30c-2)
- ARRB1 (arrestin beta 1)
- MIR140 (microRNA 140)
- FBXO7 (F-box protein 7)
- ADIPOQ (adiponectin, C1Q and collagen domain containing)
- FAF1 (Fas associated factor 1)
- NLRX1 (NLR family member X1)
- KLF4 (KLF transcription factor 4)
- CARD19 (caspase recruitment domain family member 19)
- NFKBIL1 (NFKB inhibitor like 1)
- NR1H4 (nuclear receptor subfamily 1 group H member 4)
- TRIM40 (tripartite motif containing 40)
- NKIRAS2 (NFKB inhibitor interacting Ras like 2)
- IRAK3 (interleukin 1 receptor associated kinase 3)
- ZNF675 (zinc finger protein 675)
- IRAK1 (interleukin 1 receptor associated kinase 1)
- TSPAN6 (tetraspanin 6)
- TRIM59 (tripartite motif containing 59)
- STAT1 (signal transducer and activator of transcription 1)
- SIRPA (signal regulatory protein alpha)
- CARD8 (caspase recruitment domain family member 8)
- ZMYND11 (zinc finger MYND-type containing 11)
- MIR138-1 (microRNA 138-1)
- MIR199A1 (microRNA 199a-1)
- AZI2 (5-azacytidine induced 2)
- PPM1B (protein phosphatase, Mg2+/Mn2+ dependent 1B)
- TREM2 (triggering receptor expressed on myeloid cells 2)
- CHRNA7 (cholinergic receptor nicotinic alpha 7 subunit)
- TRIM39 (tripartite motif containing 39)
- ESR1 (estrogen receptor 1)
- ZC3H12A (zinc finger CCCH-type containing 12A)
- TGFBR3 (transforming growth factor beta receptor 3)
- RORA (RAR related orphan receptor A)
- TRIM28 (tripartite motif containing 28)
- MAPKBP1 (mitogen-activated protein kinase binding protein 1)
- USP10 (ubiquitin specific peptidase 10)
- TANK (TRAF family member associated NFKB activator)
- NR1D1 (nuclear receptor subfamily 1 group D member 1)
- RBX1 (ring-box 1)
- MIR195 (microRNA 195)
- PER1 (period circadian regulator 1)
- TNFAIP3 (TNF alpha induced protein 3)
- NLRC5 (NLR family CARD domain containing 5)
- MIR15B (microRNA 15b)
- CD200 (CD200 molecule)
- DNAJA3 (DnaJ heat shock protein family (Hsp40) member A3)
- MAP2K5 (mitogen-activated protein kinase kinase 5)
- PPP2CB (protein phosphatase 2 catalytic subunit beta)
- TMC8 (transmembrane channel like 8)
- TNIP3 (TNFAIP3 interacting protein 3)
- NFKBIA (NFKB inhibitor alpha)
- MIR16-1 (microRNA 16-1)
- PYCARD (PYD and CARD domain containing)
- PRMT2IP (PRMT2 interacting protein)
- SNIP1 (Smad nuclear interacting protein 1)
- SIRT1 (sirtuin 1)
- NLRP12 (NLR family pyrin domain containing 12)
- IRGM (immunity related GTPase M)
- NKIRAS1 (NFKB inhibitor interacting Ras like 1)
- PYDC1 (pyrin domain containing 1)
- TMSB4X (thymosin beta 4 X-linked)
- MIR497 (microRNA 497)
- MIR146A (microRNA 146a)
- MIR21 (microRNA 21)
- RIOK3 (RIO kinase 3)
- ITCH (itchy E3 ubiquitin protein ligase)
- LILRB4 (leukocyte immunoglobulin like receptor B4)
- SBNO1 (strawberry notch homolog 1)
- RHOH (ras homolog family member H)
- MIR27A (microRNA 27a)
- TAX1BP1 (Tax1 binding protein 1)
- USP20 (ubiquitin specific peptidase 20)
- SIVA1 (SIVA1 apoptosis inducing factor)
- MIR15A (microRNA 15a)
- PPM1A (protein phosphatase, Mg2+/Mn2+ dependent 1A)
- ANXA4 (annexin A4)

Set: GOBP_NEGATIVE_REGULATION_OF_CANONICAL_NF_KAPPAB_SIGNAL_TRANSDUCTION
negative regulation of canonical NF-kappaB signal transduction
Exact source: GO:0043124
